Organism: Homo sapiens
Source: miEAA, NPInter mature

microRNAs (6):
hsa-miR-1249-3p, hsa-miR-149-3p, hsa-miR-3064-3p, hsa-miR-326, hsa-miR-6504-3p, hsa-miR-670-5p

microRNA set: NONHSAG055369
